Organism: Homo sapiens
Source: Alliance of Genome Resources disease annotations
Evidence codes: IAGP association of genotype and phenotype; IEP expression pattern

Associated genes (2):
- IRF4 (interferon regulatory factor 4): implicated, IAGP PMID:18987657
- JUNB (JunB proto-oncogene, AP-1 transcription factor subunit): marker, IEP PMID:12145210

Disease: anaplastic large cell lymphoma
A non-Hodgkin lymphoma involving aberrant T-cells.
Identifier: DOID:0050744
Synonyms: anaplastic large-cell lymphomas; CD30+ Anaplastic Large Cell Lymphoma; CD30 Positive Anaplastic Large Cell Lymphoma; Ki 1 Lymphoma; Ki-1 Lymphomas; Lymphoma, Large-Cell, Ki-1
Parent terms: is a T-cell non-Hodgkin lymphoma
